Gene set: PMC3359833 F2
Species: Homo sapiens
Database: Enrichr library PFOCR Pathways 2023
Study: PMC3359833
Set type: genes read from a pathway figure of a published paper
Resource: https://pfocr.wikipathways.org/

Genes (16):
- CCR5 (C-C motif chemokine receptor 5)
- CCR6 (C-C motif chemokine receptor 6)
- CXCR3 (C-X-C motif chemokine receptor 3)
- IL12RB1 (interleukin 12 receptor subunit beta 1)
- IL12RB2 (interleukin 12 receptor subunit beta 2)
- IL18RAP (interleukin 18 receptor accessory protein)
- IL21 (interleukin 21)
- IL22 (interleukin 22)
- IL22B
- IL27 (interleukin 27)
- JAK2 (Janus kinase 2)
- RORA (RAR related orphan receptor A)
- STAT3 (signal transducer and activator of transcription 3)
- STAT4 (signal transducer and activator of transcription 4)
- TBX21 (T-box transcription factor 21)
- TYK2 (tyrosine kinase 2)
